ARV1
Homo sapiens, Enrichr library BioPlex 2017

Set type: proteins that physically interact with the named protein or belong to its complex
Resource: http://bioplex.hms.harvard.edu/

Genes (16):
- ACVR1 (activin A receptor type 1)
- APLNR (apelin receptor)
- C3AR1 (complement C3a receptor 1)
- CD4 (CD4 molecule)
- CLEC2D (C-type lectin domain family 2 member D)
- FAM234B (family with sequence similarity 234 member B)
- GRPR (gastrin releasing peptide receptor)
- IL13RA2 (interleukin 13 receptor subunit alpha 2)
- IPPK (inositol-pentakisphosphate 2-kinase)
- P2RX5 (purinergic receptor P2X 5)
- POMK (protein O-mannose kinase)
- PVR (PVR cell adhesion molecule)
- SCN3B (sodium voltage-gated channel beta subunit 3)
- SLC22A9 (solute carrier family 22 member 9)
- SPRING1 (SREBF pathway regulator in golgi 1)
- SYP (synaptophysin)
